Organism: Rattus norvegicus
Source: Gene Ontology annotations
Aspect: molecular function
Evidence codes: IBA biological aspect of ancestor; IDA direct assay; IEA electronic annotation; ISO sequence orthology; ISS sequence or structural similarity

Genes annotated directly (2):
- Mccc2: contributes to, IDA PMID:3995077; ISS; IBA; IEA; 1 more | enables, IEA
- Mccc1: contributes to, ISS; IBA; ISO | enables, IEA; ISS; ISO

GO term: methylcrotonoyl-CoA carboxylase activity
Catalysis of the reaction: 3-methylbut-2-enoyl-CoA + ATP + bicarbonate = trans-3-methylglutaconyl-CoA + ADP + 2 H+ + phosphate.
Identifier: GO:0004485
Synonyms: MCCC activity
Parent terms: is a CoA carboxylase activity
